microRNA set: Autoimmune Diseases
Species: Homo sapiens
Database: miEAA, MNDR precursor

microRNAs (139):
hsa-let-7a-1, hsa-let-7a-2, hsa-let-7a-3, hsa-let-7f-1, hsa-let-7f-2, hsa-mir-1-1, hsa-mir-1-2, hsa-mir-101-1, hsa-mir-101-2, hsa-mir-103a-1, hsa-mir-103a-2, hsa-mir-103b-1, hsa-mir-103b-2, hsa-mir-105-1, hsa-mir-105-2, hsa-mir-1184-1, hsa-mir-1233-1, hsa-mir-1233-2, hsa-mir-124-1, hsa-mir-124-2, hsa-mir-124-3, hsa-mir-125b-1, hsa-mir-125b-2, hsa-mir-128-1, hsa-mir-128-2,
hsa-mir-1285-1, hsa-mir-1285-2, hsa-mir-129-1, hsa-mir-129-2, hsa-mir-1302-1, hsa-mir-1302-2, hsa-mir-1302-3, hsa-mir-1302-4, hsa-mir-1302-5, hsa-mir-1302-6, hsa-mir-1302-7, hsa-mir-1302-8, hsa-mir-133a-1, hsa-mir-133a-2, hsa-mir-135a-1, hsa-mir-135a-2, hsa-mir-138-1, hsa-mir-138-2, hsa-mir-151a, hsa-mir-153-1, hsa-mir-153-2, hsa-mir-181a-1, hsa-mir-181a-2, hsa-mir-181b-1, hsa-mir-181b-2,
hsa-mir-194-1, hsa-mir-194-2, hsa-mir-196a-1, hsa-mir-196a-2, hsa-mir-1972-1, hsa-mir-199a-1, hsa-mir-199a-2, hsa-mir-19b-1, hsa-mir-19b-2, hsa-mir-203a, hsa-mir-218-1, hsa-mir-218-2, hsa-mir-24-1, hsa-mir-24-2, hsa-mir-26a-1, hsa-mir-26a-2, hsa-mir-29b-1, hsa-mir-29b-2, hsa-mir-30c-1, hsa-mir-30c-2, hsa-mir-3130-1, hsa-mir-3130-2, hsa-mir-3179-1, hsa-mir-3179-2, hsa-mir-3179-3,
hsa-mir-320b-1, hsa-mir-320b-2, hsa-mir-320c-1, hsa-mir-320c-2, hsa-mir-320d-1, hsa-mir-320d-2, hsa-mir-329-1, hsa-mir-329-2, hsa-mir-371a, hsa-mir-376a-1, hsa-mir-376a-2, hsa-mir-378d-1, hsa-mir-378d-2, hsa-mir-450a-1, hsa-mir-450a-2, hsa-mir-451a, hsa-mir-486-1, hsa-mir-509-1, hsa-mir-509-2, hsa-mir-509-3, hsa-mir-512-1, hsa-mir-512-2, hsa-mir-513a-1, hsa-mir-513a-2, hsa-mir-514a-1,
hsa-mir-514a-2, hsa-mir-514a-3, hsa-mir-515-1, hsa-mir-515-2, hsa-mir-516a-1, hsa-mir-516a-2, hsa-mir-516b-1, hsa-mir-516b-2, hsa-mir-518a-1, hsa-mir-518a-2, hsa-mir-519a-1, hsa-mir-519a-2, hsa-mir-521-1, hsa-mir-521-2, hsa-mir-526a-1, hsa-mir-526a-2, hsa-mir-548a-1, hsa-mir-548a-2, hsa-mir-548a-3, hsa-mir-548d-1, hsa-mir-548d-2, hsa-mir-550a-1, hsa-mir-550a-2, hsa-mir-550a-3, hsa-mir-550b-1,
hsa-mir-550b-2, hsa-mir-663a, hsa-mir-664a, hsa-mir-7-1, hsa-mir-7-2, hsa-mir-7-3, hsa-mir-9-1, hsa-mir-9-2, hsa-mir-9-3, hsa-mir-92a-1, hsa-mir-92a-2, hsa-mir-941-1, hsa-mir-941-3, hsa-mir-941-4
